Organism: Homo sapiens
Source: GTRD 20.06
Method: at least one ChIP-seq meta-cluster of the factor in the promoter, -1000 to +100 bp from the transcription start site

Bound genes (9):
STAT6, NOL6, RND1, GSN, MED21, CWC25, CPN2, ENSG00000225760, ENSG00000254929

Factor: ZNF514 (zinc finger protein 514)
